# amylin receptor 3 signaling pathway

Organism: Macaca mulatta
Source: Gene Ontology annotations
Aspect: biological process
Evidence codes: IEA electronic annotation

The series of molecular signals initiated by an extracellular amylin, or another ligand, combining with an amylin receptor 3 (AMY3), a G protein-coupled receptor complex, on the surface of the target cell. The AMY3 signaling pathway can also be initiated by the amyloid-beta complex. AMY3 signaling results in increased import of calcium ions into the cytosol across plasma membrane, increased phosphorylation of ERK1/2, Act, and a PKA regulatory subunit II, as well as increased expression of cFos.

Genes annotated directly (3):
- IAPP (islet amyloid polypeptide): involved in, IEA
- CALCR (calcitonin receptor): involved in, IEA
- RAMP3 (receptor activity modifying protein 3): involved in, IEA

Identifier: GO:0150061
Synonyms: AMY3 signaling pathway
Parent terms: is a amylin receptor signaling pathway
